Primary immunodeficiency with post-measles-mumps-rubella vaccine viral infection
Homo sapiens, Orphanet rare diseases and associated genes

Primary immunodeficiency with post-measles-mumps-rubella vaccine viral infection is a rare primary immunodeficiency due to a defect in innate immunity disorder characterized by selective susceptibility to viral infections, particularly after systemic challenge with live viral vaccines, such as the measles, mumps and rubella (MMR) vaccine. Patients present severe, potentially fatal, manifestations to viral illness, including encephalitis, hepatitis and pneumonitis.

Identifier: ORPHA:431166
Parent terms: is a Primary immunodeficiency with predisposition to severe viral infection

Associated genes (2):
- IFNAR2 (interferon alpha and beta receptor subunit 2): major susceptibility factor, PMID:26424569
- STAT2 (signal transducer and activator of transcription 2): disease-causing germline mutation(s) (loss of function), PMID:23391734
